# withdrawal disorder

Organism: Mus musculus
Source: Alliance of Genome Resources disease annotations
Evidence codes: IEA electronic annotation

A substance-related disorder that occurs upon the abrupt discontinuation/separation or a decrease in dosage of the intake of medications, recreational drugs, and alcohol.

Associated genes (86):
- Fmr1 (fragile X messenger ribonucleoprotein 1): marker via orthology, IEA based on Fmr1 (Rno)
- Pdyn (prodynorphin): marker via orthology, IEA based on Pdyn (Rno)
- Htr2c (5-hydroxytryptamine (serotonin) receptor 2C): marker via orthology, IEA based on Htr2c (Rno)
- Cyp2c38 (cytochrome P450, family 2, subfamily c, polypeptide 38): implicated via orthology, IEA based on CYP2C19 (Hsa)
- Cnr1 (cannabinoid receptor 1): implicated via orthology, IEA based on CNR1 (Hsa)
- Tph2 (tryptophan hydroxylase 2): implicated via orthology, IEA based on TPH2 (Hsa)
- Grin2c (glutamate receptor, ionotropic, NMDA2C (epsilon 3)): marker via orthology, IEA based on Grin2c (Rno)
- Hsp90aa1 (heat shock protein 90, alpha (cytosolic), class A member 1): marker via orthology, IEA based on Hsp90aa1 (Rno)
- Crhbp (corticotropin releasing hormone binding protein): marker via orthology, IEA based on Crhbp (Rno)
- Crh (corticotropin releasing hormone): marker via orthology, IEA based on Crh (Rno)
- Cyp2c37 (cytochrome P450, family 2. subfamily c, polypeptide 37): implicated via orthology, IEA based on CYP2C19 (Hsa)
- Slc6a1 (solute carrier family 6 (neurotransmitter transporter, GABA), member 1): marker via orthology, IEA based on Slc6a1 (Rno)
- Fos (Fos proto-oncogene, AP-1 transcription factor subunit): marker via orthology, IEA based on Fos (Rno)
- Oprk1 (opioid receptor, kappa 1): implicated via orthology, IEA based on Oprk1 (Rno)
- Cry2 (cryptochrome circadian regulator 2): marker via orthology, IEA based on CRY2 (Hsa)
- Trpv1 (transient receptor potential cation channel, subfamily V, member 1): implicated via orthology, IEA based on Trpv1 (Rno)
- Camk4 (calcium/calmodulin-dependent protein kinase IV): marker via orthology, IEA based on Camk4 (Rno)
- Grin3a (glutamate receptor ionotropic, NMDA3A): implicated via orthology, IEA based on Grin3a (Rno)
- Grin2d (glutamate receptor, ionotropic, NMDA2D (epsilon 4)): marker via orthology, IEA based on Grin2d (Rno)
- Ptger3 (prostaglandin E receptor 3 (subtype EP3)): implicated via orthology, IEA based on Ptger3 (Rno)
- Per1 (period circadian clock 1): marker via orthology, IEA based on PER1 (Hsa)
- Arc (activity regulated cytoskeletal-associated protein): marker via orthology, IEA based on Arc (Rno)
- Il6 (interleukin 6): marker via orthology, IEA based on Il6 (Rno)
- Pomc (pro-opiomelanocortin-alpha): marker via orthology, IEA based on POMC (Hsa), Pomc (Rno)
- Ppp1r1b (protein phosphatase 1, regulatory inhibitor subunit 1B): implicated via orthology, IEA based on Ppp1r1b (Rno)
- Oprm1 (opioid receptor, mu 1): implicated via orthology, IEA based on Oprm1 (Rno); IEA based on OPRM1 (Hsa)
- Calm2 (calmodulin 2): implicated via orthology, IEA based on Calm1 (Rno), Calm2 (Rno), Calm3 (Rno)
- Th (tyrosine hydroxylase): marker via orthology, IEA based on Th (Rno)
- Htr2a (5-hydroxytryptamine (serotonin) receptor 2A): marker via orthology, IEA based on Htr2a (Rno) | implicated via orthology, IEA based on HTR2A (Hsa), Htr2a (Rno)
- Tlr2 (toll-like receptor 2): marker via orthology, IEA based on TLR2 (Hsa)
- Drd1 (dopamine receptor D1): marker via orthology, IEA based on Drd1 (Rno)
- Gfra1 (glial cell line derived neurotrophic factor family receptor alpha 1): marker via orthology, IEA based on Gfra1 (Rno)
- Tnf (tumor necrosis factor): marker via orthology, IEA based on Tnf (Rno)
- Calm3 (calmodulin 3): implicated via orthology, IEA based on Calm1 (Rno), Calm2 (Rno), Calm3 (Rno)
- Mapk1 (mitogen-activated protein kinase 1): implicated via orthology, IEA based on Mapk1 (Rno)
- Grin1 (glutamate receptor, ionotropic, NMDA1 (zeta 1)): marker via orthology, IEA based on Grin1 (Rno)
- Drd4 (dopamine receptor D4): implicated via orthology, IEA based on DRD4 (Hsa)
- Cyp2c50 (cytochrome P450, family 2, subfamily c, polypeptide 50): implicated via orthology, IEA based on CYP2C19 (Hsa)
- Gria1 (glutamate receptor, ionotropic, AMPA1 (alpha 1)): implicated via orthology, IEA based on Gria1 (Rno) | marker via orthology, IEA based on Gria1 (Rno)
- Ntrk2 (neurotrophic tyrosine kinase, receptor, type 2): marker via orthology, IEA based on Ntrk2 (Rno)
- Kcnma1 (potassium large conductance calcium-activated channel, subfamily M, alpha member 1): implicated via orthology, IEA based on slo (Dme)
- Hcrt (hypocretin): marker via orthology, IEA based on HCRT (Hsa)
- Tat (tyrosine aminotransferase): marker via orthology, IEA based on Tat (Rno)
- Grin2a (glutamate receptor, ionotropic, NMDA2A (epsilon 1)): marker via orthology, IEA based on Grin2a (Rno)
- Comt (catechol-O-methyltransferase): implicated via orthology, IEA based on COMT (Hsa)
- Npy1r (neuropeptide Y receptor Y1): marker via orthology, IEA based on Npy1r (Rno)
- Cry1 (cryptochrome circadian regulator 1): marker via orthology, IEA based on CRY1 (Hsa)
- Nr3c1 (nuclear receptor subfamily 3, group C, member 1): implicated via orthology, IEA based on NR3C1 (Hsa), Nr3c1 (Rno) | marker via orthology, IEA based on Nr3c1 (Rno)
- Avp (arginine vasopressin): implicated via orthology, IEA based on AVP (Hsa) | marker via orthology, IEA based on Avp (Rno)
- Gad1 (glutamate decarboxylase 1): implicated via orthology, IEA based on GAD1 (Hsa) | marker via orthology, IEA based on Gad1 (Rno)
- Gabra1 (gamma-aminobutyric acid type A receptor subunit alpha 1): marker via orthology, IEA based on Gabra1 (Rno)
- Ago2 (argonaute RISC catalytic subunit 2): marker via orthology, IEA based on Ago2 (Rno)
- Egr1 (early growth response 1): marker via orthology, IEA based on Egr1 (Rno)
- Tdo2 (tryptophan 2,3-dioxygenase): marker via orthology, IEA based on Tdo2 (Rno)
- Kcnu1 (potassium channel, subfamily U, member 1): implicated via orthology, IEA based on slo (Dme)
- Bmal1 (basic helix-loop-helix ARNT like 1): marker via orthology, IEA based on BMAL1 (Hsa)
- Gad2 (glutamic acid decarboxylase 2): marker via orthology, IEA based on Gad2 (Rno)
- Per2 (period circadian clock 2): marker via orthology, IEA based on PER2 (Hsa)
- Gdnf (glial cell line derived neurotrophic factor): marker via orthology, IEA based on Gdnf (Rno)
- Cyp2c39 (cytochrome P450, family 2, subfamily c, polypeptide 39): implicated via orthology, IEA based on CYP2C19 (Hsa)
- Ngf (nerve growth factor): marker via orthology, IEA based on NGF (Hsa), Ngf (Rno) | implicated via orthology, IEA based on NGF (Hsa)
- Cyp2c29 (cytochrome P450, family 2, subfamily c, polypeptide 29): implicated via orthology, IEA based on CYP2C19 (Hsa)
- Pnoc (prepronociceptin): implicated via orthology, IEA based on Pnoc (Rno) | marker via orthology, IEA based on Pnoc (Rno)
- Gucy1a1 (guanylate cyclase 1, soluble, alpha 1): marker via orthology, IEA based on Gucy1a1 (Rno)
- Prl (prolactin): marker via orthology, IEA based on PRL (Hsa)
- Gucy1b1 (guanylate cyclase 1, soluble, beta 1): marker via orthology, IEA based on Gucy1b1 (Rno)
- Calm1 (calmodulin 1): implicated via orthology, IEA based on Calm1 (Rno), Calm2 (Rno), Calm3 (Rno)
- Cartpt (CART prepropeptide): marker via orthology, IEA based on Cartpt (Rno)
- Npy2r (neuropeptide Y receptor Y2): implicated via orthology, IEA based on NPY2R (Hsa)
- Cck (cholecystokinin): implicated via orthology, IEA based on CCK (Hsa)
- Slc1a2 (solute carrier family 1 (glial high affinity glutamate transporter), member 2): implicated via orthology, IEA based on Slc1a2 (Rno)
- Bdnf (brain derived neurotrophic factor): marker via orthology, IEA based on BDNF (Hsa); IEA based on Bdnf (Rno)
- Mapk3 (mitogen-activated protein kinase 3): implicated via orthology, IEA based on Mapk3 (Rno)
- Htr1a (5-hydroxytryptamine (serotonin) receptor 1A): implicated via orthology, IEA based on HTR1A (Hsa)
- Kdm4c (lysine (K)-specific demethylase 4C): implicated via orthology, IEA based on KDM4C (Hsa)
- Nr3c2 (nuclear receptor subfamily 3, group C, member 2): implicated via orthology, IEA based on Nr3c2 (Rno)
- Gal (galanin and GMAP prepropeptide): marker via orthology, IEA based on Gal (Rno)
- Creb1 (cAMP responsive element binding protein 1): implicated via orthology, IEA based on Creb1 (Rno)
- Oprd1 (opioid receptor, delta 1): implicated via orthology, IEA based on OPRD1 (Hsa), Oprd1 (Rno)
- Fosb (Fos B proto-oncogene, AP-1 transcription factor subunit): marker via orthology, IEA based on Fosb (Rno)
- Clock (clock circadian regulator): marker via orthology, IEA based on CLOCK (Hsa)
- Prkg2 (protein kinase, cGMP-dependent, type II): marker via orthology, IEA based on Prkg2 (Rno)
- Fkbp5 (FK506 binding protein 5): implicated via orthology, IEA based on FKBP5 (Hsa)
- Grin2b (glutamate receptor, ionotropic, NMDA2B (epsilon 2)): marker via orthology, IEA based on Grin2b (Rno)
- Gabrg2 (gamma-aminobutyric acid type A receptor, subunit gamma 2): marker via orthology, IEA based on Gabrg2 (Rno)
- Dbi (diazepam binding inhibitor): marker via orthology, IEA based on Dbi (Rno)

Further genes annotated to more specific terms (5):
Cyp2b10, Cyp2b13, Cyp2b19, Cyp2b23, Cyp2b9

Identifier: DOID:0060001
Synonyms: Drug Withdrawal Symptom; drug withdrawal symptoms; Substance Withdrawal Syndrome; Substance Withdrawal Syndromes; Withdrawal Symptom; withdrawal symptoms
Parent terms: is a substance-related disorder
Child terms with annotated genes: neonatal abstinence syndrome (9)
